hereditary spastic paraplegia 57
Rattus norvegicus, Alliance of Genome Resources disease annotations

A hereditary spastic paraplegia that has material basis in mutation in the TFG gene on chromosome 3q12.

Identifier: DOID:0110809
Synonyms: autosomal recessive spastic paraplegia 57; autosomal recessive spastic paraplegia type 57; SPG57
Parent terms: is a autosomal recessive disease; is a hereditary spastic paraplegia
Evidence codes: IEA electronic annotation

Associated genes (1):
- Tfg (trafficking from ER to golgi regulator): implicated via orthology, IEA based on TFG (Hsa)
